Organism: Homo sapiens
Source: Enrichr library Rare Diseases AutoRIF ARCHS4 Predictions
Set type: genes associated with a disease
Resource: https://amp.pharm.mssm.edu/geneshot/

Genes (200):
ABL1, ACIN1, ACTN4, AFDN, AGAP3, AKT1, AKT1S1, ALDH4A1, ANKRD52, AP3D1, APP, ARFGAP1, ARHGAP35, ARHGEF10L, ARHGEF11, ARHGEF17, ATN1, ATRN, B4GALT2, BAG6, BCAR1, BOK, BTBD2, C4A, CARM1,
CD276, CD81, CDC42BPB, CDC42EP1, CDK16, CENPB, CEP170B, CHERP, CHPF, CIC, CLPTM1, CLUH, CNOT12, COL18A1, CSNK1E, CTB-50L17.10, CTIF, CTNNA1, CTNND1, CYFIP1, DAB2IP, DAG1, DAPK3, DDB1, DOCK1,
DOCK6, DVL1, DVL3, DYNC1H1, EIF4G1, EPAS1, EPB41L2, EPHB4, EPHX1, ERF, FAM168B, FBXL19, FKBP10, FSCN1, GAA, GANAB, GCN1, GLUD1, GNA11, GNB1, GPR107, GTF3C1, HCFC1, HDLBP, HNRNPL,
HS6ST1, ICMT, ILF3, INF2, INPPL1, INTS1, ITGB5, JCAD, KDELR1, KDM5C, KHSRP, KIF1C, LAMB1, LAMB2, LAMC1, LMNB2, LONP1, LRP1, LRP5, LSS, LZTS2, MBD3, MEGF8, MGAT4B, MINK1,
MLEC, MLLT1, MMP15, MOGS, MPRIP, MST1, MTA1, MYO1C, NACC1, NCOR2, NDST1, NECTIN2, NELFB, NEURL4, NFE2L1, NID1, NOMO1, NOP9, NR2F6, NT5DC2, NUCB1, P4HB, PAH, PC, PCYT2,
PHRF1, PKDCC, PLCB3, PLXNA1, PLXNB1, PLXNB2, POR, PPP1R12C, PRKCSH, PRR12, PRRC2A, PRRC2B, PTBP1, PTK7, PTMS, PTOV1, PTPN23, PTPRF, RAB11FIP3, RNF40, RP11-958N24.1, RPTOR, RRBP1, RTKN, SBF1,
SCAF1, SCRIB, SDF4, SEC16B, SEC61A1, SELENON, SENP3, SERPINH1, SETD1A, SH3BP4, SH3PXD2A, SH3PXD2B, SHB, SKI, SLC12A4, SLC25A10, SLC39A14, SLC39A7, SLC4A2, SMG5, SNX33, SORBS3, SPTAN1, SPTBN1, SRCAP,
SREBF2, STRN4, SUPT6H, TAOK2, TBC1D9B, TJP2, TMEM184B, TMEM63B, TNPO2, TRIM28, TRIO, TSPAN9, TTYH3, U2AF2, UPF1, USP5, VAV2, VWA1, WWC2, ZBTB12, ZC3H7B, ZCCHC14, ZNF205, ZNF358, ZNF768

Gene list: Esophageal atresia
